Cell type: Macrophage, Colorectum, Colorectal cancer
Species: Homo sapiens
Database: CellMarker 2.0
Cell Ontology: CL:0000235
Papers: Colorectal Cancer Stem Cell States Uncovered by Simultaneous Single-Cell Analysis of Transcriptome and Telomeres. Advanced science (Weinheim, Baden-Wurttemberg, Germany) 2021 (PMID 33898197)
Tissue: Colorectum
Condition: Colorectal cancer

Marker genes (4):
- CD74 (CD74 molecule): experiment (PMID 33898197)
- MPEG1 (macrophage expressed 1): experiment (PMID 33898197)
- S100A9 (S100 calcium binding protein A9): experiment (PMID 33898197)
- SAMHD1 (SAM and HD domain containing deoxynucleoside triphosphate triphosphohydrolase 1): experiment (PMID 33898197)
